C7 nucleus pulposus
Mus musculus, Alliance of Genome Resources curated wild-type expression

Identifier: EMAPA:19464
Parent terms: is a nucleus pulposus; part of C7 intervertebral disc
Aspect: anatomical structure

Genes expressed here (1):
- Cdh2 (cadherin 2): (TS23, RNA in situ) PMID:21267068
